Gene set: BROMOCRIPTINE
Species: Homo sapiens
Database: Enrichr library DGIdb Drug Targets 2024
Set type: protein targets of a drug or compound
Resource: https://dgidb.org/

Genes (15):
NPY, DRD1, GDNF, VDR, NFE2L2, AR, CYP1A2, ABCB1, SAG, DRD3, DRD2, MYC, IL2, EHMT2, LEP
